L-cystine transmembrane transporter activity
Dictyostelium discoideum, Gene Ontology annotations

Enables the transfer of L-cystine from one side of a membrane to the other.

Identifier: GO:0015184
Parent terms: is a sulfur amino acid transmembrane transporter activity; is a L-amino acid transmembrane transporter activity; is a modified amino acid transmembrane transporter activity
Aspect: molecular function
Evidence codes: IBA biological aspect of ancestor

Genes annotated directly (1):
- ctns (hypothetical protein): enables, IBA
